microRNA set: organic substance metabolic process
Species: Mus musculus
Database: miEAA, miRPathDB GO Biological process mature

microRNAs (14):
- mmu-miR-34b-3p
- mmu-miR-450a-5p
- mmu-miR-1960
- mmu-miR-3080-3p
- mmu-miR-1905
- mmu-miR-133b-3p
- mmu-miR-1191b-3p
- mmu-miR-369-5p
- mmu-miR-540-5p
- mmu-miR-7085-3p
- mmu-miR-1932
- mmu-miR-100-3p
- mmu-miR-1936
- mmu-miR-7650-3p
